branched-chain amino acid metabolic process
Xenopus laevis, Gene Ontology annotations

The chemical reactions and pathways involving amino acids containing a branched carbon skeleton, comprising isoleucine, leucine and valine.

Identifier: GO:0009081
Synonyms: branched chain family amino acid metabolism
Parent terms: is a amino acid metabolic process; is a carboxylic acid metabolic process
Child terms with annotated genes: L-leucine metabolic process (1); branched-chain amino acid catabolic process (8)
Aspect: biological process
Evidence codes: IEA electronic annotation

Genes annotated directly (2):
- bcat2.L (branched chain amino-acid transaminase 2, mitochondrial L homeolog): acts upstream of or within, IEA
- bcat1.L (branched chain amino-acid transaminase 1, cytosolic L homeolog): acts upstream of or within, IEA

Further genes annotated to more specific terms (8):
dbt.L, dbt.S, hibadh.L, hibadh.S, hibch.L, mccc2.S, slc25a44.L, slc25a44.S
